Organism: Homo sapiens
Source: DSigDB
Evidence: ChEMBL activity

Targets (5):
- CYP1A2 (cytochrome P450 family 1 subfamily A member 2)
- CYP2C19 (cytochrome P450 family 2 subfamily C member 19)
- CYP2C9 (cytochrome P450 family 2 subfamily C member 9)
- CYP2D6 (cytochrome P450 family 2 subfamily D member 6 (gene/pseudogene)): Potency 3981.1 nM; AC50 12589.2 nM; AC50 3981.07 nM; Potency 12589.3 nM
- CYP3A4 (cytochrome P450 family 3 subfamily A member 4)

Compound: diphenhydramine
